# RPL39

Organism: Homo sapiens
Source: Harmonizome dataset Pathway Commons Protein-Protein Interactions
Set type: interacting protein
Association: protein-protein associations from low-throughput or high-throughput protein-protein interaction data
Measurement: association by data aggregation

ribosomal protein L39. Ribosomes, the organelles that catalyze protein synthesis, consist of a small 40S subunit and a large 60S subunit. Together these subunits are composed of 4 RNA species and approximately 80 structurally distinct proteins. This gene encodes a ribosomal protein that is a component of the 60S subunit. The protein belongs to the S39E family of ribosomal proteins. It is located in the cytoplasm. In rat, the protein is the smallest, and one of the most basic, proteins of the ribosome. This gene is co-transcribed with the U69 small nucleolar RNA gene, which is located in its second intron. As is typical for genes encoding ribosomal proteins, there are multiple processed pseudogenes of this gene dispersed through the genome. [provided by RefSeq, Jul 2008] (NCBI Entrez Gene Database, 6170)

Genes (10):
- UBC (ubiquitin C)
- SPCS1 (signal peptidase complex subunit 1)
- UPF1 (UPF1 RNA helicase and ATPase)
- SPCS2 (signal peptidase complex subunit 2)
- LRRK2 (leucine rich repeat kinase 2)
- EIF1AX (eukaryotic translation initiation factor 1A X-linked)
- SEC11C (SEC11 homolog C, signal peptidase complex subunit)
- SPCS3 (signal peptidase complex subunit 3)
- SEC11A (SEC11 homolog A, signal peptidase complex subunit)
- HNRNPA2B1 (heterogeneous nuclear ribonucleoprotein A2/B1)

Link: http://www.ncbi.nlm.nih.gov/gene/6170
